Organism: Rattus norvegicus
Source: Reactome, Enrichment Map gene sets
Note: members projected from human orthologs

Genes (14):
Rdh12, Cyp4v3, Ttr, Rpe65, Rho, Rbp4, Lrat, Rdh11, Rbp3, Stra6, Rbp1, Myo7a, Rlbp1, Rdh10

Pathway: The canonical retinoid cycle in rods (twilight vision)
Identifier: R-RNO-2453902.1
